microRNA set: epithelial cell morphogenesis
Species: Mus musculus
Database: miEAA, miRPathDB GO Biological process mature

microRNAs (4):
mmu-miR-186-5p, mmu-miR-503-5p, mmu-miR-664-3p, mmu-miR-142a-5p
